Structure: main olfactory bulb granule cell layer
Species: Mus musculus
Database: Alliance of Genome Resources curated wild-type expression
Identifier: EMAPA:35609
Parent terms: is a main olfactory bulb layer
Aspect: anatomical structure

Genes expressed here (214):
- 4933409K07Rik: (TS28, RNA in situ) PMID:16901643
- Adcy2: (TS28, RNA in situ) PMID:16615126
- Adcy3: (TS28, immunohistochemistry) PMID:28122017
- Adcy6: (TS28, RNA in situ) PMID:16615126
- Adcy9: (TS28, RNA in situ) PMID:16615126
- Ankrd6 (ankyrin repeat domain 6): (TS28, RNA in situ) PMID:12203740
- Arx (aristaless related homeobox): (TS27, RNA in situ) PMID:15682394; (TS28, immunohistochemistry) PMID:14992814
- Atp9b: (TS28, RNA in situ) PMID:11015572
- Auts2: (TS28, RNA in situ) PMID:19948250
- Bsg: (TS28, RNA in situ) PMID:9572580
- Cadps: (TS28, immunohistochemistry) PMID:16506193
- Calb1: (TS27, immunohistochemistry) PMID:18260139; (TS28, immunohistochemistry) PMID:19923274; 1 more
- Calb2: (TS28, immunohistochemistry) PMID:19923274; (TS28, immunohistochemistry) PMID:25209608; 1 more
- Camk1: (TS28, RNA in situ) PMID:17056143
- Camk1d: (TS28, RNA in situ) PMID:17056143
- Camk1g: (TS28, RNA in situ) PMID:17056143
- Camk2b (calcium/calmodulin-dependent protein kinase II, beta): (TS28, RNA in situ) PMID:19302145
- Cbln2: (TS28, RNA in situ) PMID:16930405
- Ccm2: (TS28, RNA in situ) PMID:16455310
- Cdh10: (TS28, RNA in situ) PMID:17278136; (TS27, RNA in situ) PMID:17278136
- Cdh13: (TS28, RNA in situ) PMID:17278136; (TS27, RNA in situ) PMID:17278136
- Cdh2 (cadherin 2): (TS28, RNA in situ) PMID:17278136
- Cdh4: (TS28, immunohistochemistry) PMID:17278136; (TS27, RNA in situ) PMID:17278136; 1 more
- Cdh6 (cadherin 6): (TS28, RNA in situ) PMID:17278136; (TS27, RNA in situ) PMID:17278136
- Cdh8: (TS28, RNA in situ) PMID:17278136; (TS27, RNA in situ) PMID:17278136
- Celsr2: (TS28, RNA in situ) PMID:11850187
- Celsr3: (TS28, RNA in situ) PMID:16487141
- Clic4: (TS28, RNA in situ) PMID:24886590
- Cnp: (TS28, immunohistochemistry) PMID:21545793
- Cntn5 (contactin 5): (TS28, immunohistochemistry) PMID:28346043; (TS28, RNA in situ) PMID:28346043
- Cntnap5b: (TS28, RNA in situ) PMID:18949514
- Coil: (TS28, immunohistochemistry) PMID:28337219
- Col28a1 (collagen, type XXVIII, alpha 1): (TS28, immunohistochemistry) PMID:20830809
- Cpa6: (TS28, RNA in situ) PMID:15950771
- Cul5: (TS27, knock-in reporter) PMID:30269386; (TS28, knock-in reporter) PMID:30269386
- Cxadr: (TS28, RNA in situ) PMID:16841169
- Cyfip1: (TS28, RNA in situ) PMID:9756361
- Cygb: (TS28, RNA in situ) PMID:16899760
- Dcx: (TS28, immunohistochemistry) PMID:30626697
- Dlg1 (discs large MAGUK scaffold protein 1): (TS28, RNA in situ) PMID:18618587
- Dlx1: (TS28, RNA in situ) PMID:1363370
- Dmrta2: (TS28, RNA in situ) PMID:41630050
- Dscam: (TS28, RNA in situ) PMID:11237714
- Dscaml1: (TS28, RNA in situ) PMID:11453658
- Dvl1: (TS28, RNA in situ) PMID:16487141
- Dvl2: (TS28, RNA in situ) PMID:16487141
- Dvl3: (TS28, RNA in situ) PMID:16487141
- Efna5: (TS27, immunohistochemistry) PMID:20738842
- Egfr: (TS27, RT-PCR) PMID:16488402; (TS28, western) PMID:16488402; 1 more
- Eml4: (TS28, RNA in situ) PMID:17196341
- Emx1: (TS28, immunohistochemistry) PMID:8843394
- Epha5: (TS27, knock-in reporter) PMID:19326470; (TS28, knock-in reporter) PMID:19326470; 2 more
- Erbb2: (TS27, RT-PCR) PMID:16488402; (TS28, western) PMID:16488402; 1 more
- Erbb3: (TS28, western) PMID:16488402; (TS28, RT-PCR) PMID:16488402; 2 more
- Erbb4: (TS28, western) PMID:16488402; (TS28, RT-PCR) PMID:16488402; 2 more
- Ern1: (TS28, RNA in situ) PMID:11146108
- Extl3: (TS28, RNA in situ) PMID:15246697
- Fabp7: (TS28, immunohistochemistry) PMID:7956838
- Flt3 (FMS-like tyrosine kinase 3): (TS28, RNA in situ) PMID:7917833
- Fmn2: (TS27, RNA in situ) PMID:10781961
- Fzd3: (TS28, RNA in situ) PMID:16487141
- Gad1: (TS28, RNA in situ) PMID:25322942; (TS28, immunohistochemistry) PMID:19948250; 1 more
- Gad2: (TS27, immunohistochemistry) PMID:18260139
- Galnt17: (TS28, RNA in situ) PMID:7808217
- Gfap: (TS28, immunohistochemistry) PMID:11744704; (TS28, immunohistochemistry) PMID:7956838
- Gfra4 (glial cell line derived neurotrophic factor family receptor alpha 4): (TS28, RNA in situ) PMID:10958791
- Gpr155: (TS28, RNA in situ) PMID:20537985
- Gprin1: (TS27, RNA in situ) PMID:18729205; (TS28, RNA in situ) PMID:18729205
- Grm8 (glutamate receptor, metabotropic 8): (TS28, RNA in situ) PMID:7722646
- Gtf2ird1: (TS28, knock-in reporter) PMID:17239664
- Hap1: (TS28, RNA in situ) PMID:10713390
- Hdac1: (TS28, immunohistochemistry) PMID:18651664
- Hdac2: (TS28, immunohistochemistry) PMID:18651664
- Id2 (inhibitor of DNA binding 2): (TS28, RNA in situ) PMID:8224536
- Iglon5: (TS28, RNA in situ) PMID:34599206; (TS27, RNA in situ) PMID:34599206
- Il1rapl2: (TS28, RNA in situ) PMID:11587848
- Inpp5f: (TS28, RNA in situ) PMID:21424340
- Insm1: (TS28, RNA in situ) PMID:18205207
- Kcnh2 (potassium voltage-gated channel, subfamily H (eag-related), member 2): (TS28, RNA in situ) PMID:14643686
- Kcnh7: (TS28, RNA in situ) PMID:14643686
- Kcnip1: (TS28, RNA in situ) PMID:16112838
- Kcnip2: (TS28, RNA in situ) PMID:16112838
- Kif26a: (TS28, RNA in situ) PMID:41360914
- Krit1: (TS28, RNA in situ) PMID:16455310
- L1cam: (TS27, immunohistochemistry) PMID:1723996; (TS28, immunohistochemistry) PMID:1723996
- Lgals1: (TS28, immunohistochemistry) PMID:9727835
- Lgr5: (TS28, RNA in situ) PMID:9920770
- Lhx2 (LIM homeobox protein 2): (TS28, RNA in situ) PMID:17329426
- Lingo1: (TS27, immunohistochemistry) PMID:18186492; (TS28, immunohistochemistry) PMID:18186492
- Lnx1: (TS28, RNA in situ) PMID:11922143
- Lnx2: (TS28, RNA in situ) PMID:11922143
- Lrrk2: (TS28, RNA in situ) PMID:20403420
- Lrrtm2: (TS28, RNA in situ) PMID:12676565
- Lrrtm3: (TS28, RNA in situ) PMID:12676565
- Lrrtm4: (TS28, RNA in situ) PMID:12676565
- Lsamp: (TS27, RNA in situ) PMID:34599206
- Maco1: (TS28, RNA in situ) PMID:15255972
- Mapk4: (TS28, RNA in situ) PMID:20956558
- Mbd5 (methyl-CpG binding domain protein 5): (TS28, knock-in reporter) PMID:25001218
- Mbp: (TS28, immunohistochemistry) PMID:8201022
- Mecp2: (TS28, RNA in situ) PMID:15780747
- Med1: (TS28, RNA in situ) PMID:12270043
- Mef2a: (TS28, immunohistochemistry) PMID:9013788
- Mef2c: (TS28, RNA in situ) PMID:19302145
- Mef2d: (TS28, RNA in situ) PMID:8614558
- Mir344c: (TS28, RNA in situ) PMID:27034842
- Mmp17: (TS27, knock-in reporter) PMID:28926609
- Ncam1: (TS27, immunohistochemistry) PMID:1723996
- Negr1: (TS27, RNA in situ) PMID:34599206; (TS28, RNA in situ) PMID:34599206
- Neo1: (TS28, RNA in situ) PMID:23457482
- Neto1: (TS28, RNA in situ) PMID:15464227
- Neto2: (TS28, RNA in situ) PMID:15464227
- Neurl1b: (TS28, RNA in situ) PMID:19723503
- Nfia: (TS28, immunohistochemistry) PMID:22886731
- Nfib: (TS28, immunohistochemistry) PMID:22886731
- Nr4a2: (TS27, RNA in situ) PMID:18260139
- Nrg1: (TS27, RT-PCR) PMID:16488402; (TS28, RT-PCR) PMID:16488402
- Nrg2: (TS27, RT-PCR) PMID:16488402; (TS28, RT-PCR) PMID:16488402
- Nrg3: (TS28, RT-PCR) PMID:16488402; (TS27, RT-PCR) PMID:16488402
- Nsdhl: (TS27, immunohistochemistry) PMID:19631568
- Ntm: (TS28, RNA in situ) PMID:34599206; (TS27, RNA in situ) PMID:34599206
- Ntn1: (TS28, knock-in reporter) PMID:21545793; (TS28, RNA in situ) PMID:21545793
- Nwd1: (TS28, immunohistochemistry) PMID:30004576
- Ogdh (oxoglutarate (alpha-ketoglutarate) dehydrogenase (lipoamide)): (TS28, RNA in situ) PMID:16901643
- Pag1: (TS28, RNA in situ) PMID:21915273
- Pax6: (TS27, immunohistochemistry) PMID:18260139
- Pcdh1: (TS28, RNA in situ) PMID:18729229
- Pcdha10: (TS28, RNA in situ) PMID:9655502
- Pcdha11 (protocadherin alpha 11): (TS28, RNA in situ) PMID:9655502
- Pcdha12: (TS28, RNA in situ) PMID:9655502
- Pcdha4 (protocadherin alpha 4): (TS28, RNA in situ) PMID:9655502
- Pcdha5: (TS28, RNA in situ) PMID:9655502
- Pcdha6: (TS28, RNA in situ) PMID:9655502
- Pcdha7: (TS28, RNA in situ) PMID:9655502
- Pcdha9: (TS28, RNA in situ) PMID:9655502
- Pcp4: (TS27, RNA in situ) PMID:12609609
- Pdcd10: (TS28, RNA in situ) PMID:16455310
- Pgbd5 (piggyBac transposable element derived 5): (TS28, RNA in situ) PMID:24180413
- Phactr3: (TS28, RNA in situ) PMID:22766235
- Phc2: (TS28, RNA in situ) PMID:15580621
- Pikfyve: (TS28, RNA in situ) PMID:15018809
- Pip4k2a: (TS28, RNA in situ) PMID:15018809
- Pip4k2b (phosphatidylinositol-5-phosphate 4-kinase, type II, beta): (TS28, RNA in situ) PMID:15018809
- Pip4k2c (phosphatidylinositol-5-phosphate 4-kinase, type II, gamma): (TS28, RNA in situ) PMID:15018809
- Pip5k1b: (TS28, RNA in situ) PMID:15018809
- Pip5k1c: (TS28, RNA in situ) PMID:15018809
- Pitpnm1: (TS28, RNA in situ) PMID:12562526
- Pitpnm2 (phosphatidylinositol transfer protein, membrane-associated 2): (TS28, RNA in situ) PMID:12562526
- Plp1: (TS28, immunohistochemistry) PMID:12966208
- Plppr5: (TS28, immunohistochemistry) PMID:35496908
- Plxna2: (TS27, RNA in situ) PMID:11241833
- Plxna3: (TS27, RNA in situ) PMID:11241833
- Pnck: (TS28, RNA in situ) PMID:17056143
- Podxl: (TS28, RNA in situ) PMID:15661640; (TS27, RNA in situ) PMID:15661640
- Ppfia3: (TS28, immunohistochemistry) PMID:21618221
- Prickle1: (TS28, RNA in situ) PMID:16487141
- Prickle2: (TS28, RNA in situ) PMID:16487141
- Prkaa2: (TS28, immunohistochemistry) PMID:10098881
- Prkag1 (protein kinase, AMP-activated, gamma 1 non-catalytic subunit): (TS28, immunohistochemistry) PMID:10098881
- Prmt8: (TS28, RNA in situ) PMID:17512914
- Ptprd: (TS28, immunohistochemistry) PMID:27026654
- Ptprf (protein tyrosine phosphatase receptor type F): (TS28, RNA in situ) PMID:9784606
- Ptprs: (TS28, RNA in situ) PMID:9784606
- Ptprz1: (TS27, immunohistochemistry) PMID:10861539; (TS28, immunohistochemistry) PMID:10861539
- Rbfox3: (TS27, immunohistochemistry) PMID:24487590; (TS28, immunohistochemistry) PMID:1483388; 4 more
- Rcan1: (TS28, RNA in situ) PMID:11231093
- Rgma: (TS28, RNA in situ) PMID:23457482
- Rgmb: (TS28, RNA in situ) PMID:23457482
- Rgs4: (TS28, RNA in situ) PMID:19302145
- Rnf7: (TS28, knock-in reporter) PMID:30269386; (TS27, knock-in reporter) PMID:30269386
- Rora: (TS28, RNA in situ) PMID:9220474
- Ryr1: (TS28, RNA in situ) PMID:10788707
- Ryr2: (TS28, RNA in situ) PMID:10788707
- Ryr3: (TS28, RNA in situ) PMID:10788707
- Sall1 (spalt like transcription factor 1): (TS27, immunohistochemistry) PMID:18260139
- Sall3: (TS27, knock-in reporter) PMID:18260139; (TS28, RNA in situ) PMID:18260139
- Scg5 (secretogranin V): (TS28, RNA in situ) PMID:7824189
- Sema4f: (TS27, RNA in situ) PMID:21945643; (TS28, RNA in situ) PMID:21945643
- Sema6c (sema domain, transmembrane domain (TM), and cytoplasmic domain, (semaphorin) 6C): (TS28, RNA in situ) PMID:17029982
- Slc12a5: (TS27, RNA in situ) PMID:14648690; (TS28, RNA in situ) PMID:14648690
- Slc29a4 (solute carrier family 29 (nucleoside transporters), member 4): (TS28, immunohistochemistry) PMID:17408864
- Slc6a4: (TS28, immunohistochemistry) PMID:19625505
- Slitrk1: (TS28, RNA in situ) PMID:19924824
- Slitrk3: (TS28, RNA in situ) PMID:19924824
- Slitrk4: (TS28, RNA in situ) PMID:19924824
- Slitrk5: (TS28, RNA in situ) PMID:19924824
- Snca (synuclein, alpha): (TS27, immunohistochemistry) PMID:19885730
- Sox2: (TS28, immunohistochemistry) PMID:18171687
- Sox4os: (TS27, RNA in situ) PMID:26802803
- Srgap1: (TS27, RNA in situ) PMID:11672528; (TS27, RNA in situ) PMID:19137586
- Srgap3: (TS27, RNA in situ) PMID:19137586
- Tfap2e: (TS27, RNA in situ) PMID:14572467
- Th: (TS28, immunohistochemistry) PMID:35496908
- Tiam2: (TS28, RNA in situ) PMID:11900975
- Tnk2: (TS28, RNA in situ) PMID:16750431; (TS27, RNA in situ) PMID:16750431; 1 more
- Trmt1l: (TS28, knock-in reporter) PMID:17198746
- Trnp1: (TS28, immunohistochemistry) PMID:23622239
- Tsc22d4: (TS28, RNA in situ) PMID:15895388
- Tshz1: (TS28, immunohistochemistry) PMID:24487590; (TS27, immunohistochemistry) PMID:24487590; 2 more
- Tspan5: (TS28, RNA in situ) PMID:11472858; (TS27, RNA in situ) PMID:11472858
- Ttc3: (TS28, RNA in situ) PMID:10473140
- Tuba8: (TS28, RNA in situ) PMID:20466094
- Tubb3: (TS28, immunohistochemistry) PMID:30626697
- Unc5a: (TS28, RNA in situ) PMID:23457482
- Unc5b: (TS28, RNA in situ) PMID:23457482
- Unc5c: (TS28, RNA in situ) PMID:23457482
- Unc5d: (TS28, RNA in situ) PMID:23457482
- Uqcc1 (ubiquinol-cytochrome c reductase complex assembly factor 1): (TS28, RNA in situ) PMID:11118897
- Utrn: (TS28, RNA in situ) PMID:7731967
- Vangl1: (TS28, RNA in situ) PMID:16487141
- Vangl2: (TS28, RNA in situ) PMID:16487141
- Wiz: (TS28, RNA in situ) PMID:9795207
- Zbtb18 (zinc finger and BTB domain containing 18): (TS28, RNA in situ) PMID:17447250
- Zbtb20: (TS28, immunohistochemistry) PMID:11744704
